GO term: histone H2AT120 kinase activity
Species: Xenopus tropicalis
Database: Gene Ontology annotations
Description: Catalysis of the reaction: histone H2A-threonine (position 120) + ATP = histone H2A-phosphothreonine (position 120) + ADP. This reaction is the addition of a phosphate group to the threonine residue at position 120 of histone H2A.
Identifier: GO:1990244
Synonyms: histone H2A-T120 kinase activity; histone H2AS120 kinase activity; histone kinase activity (H2A-T120 specific); histone threonine kinase activity (H2A-T120 specific)
Parent terms: is a protein serine/threonine kinase activity; is a histone H2A kinase activity
Aspect: molecular function
Evidence codes: IBA biological aspect of ancestor

Genes annotated directly (1):
- dcaf1 (DDB1 and CUL4 associated factor 1): enables, IBA
